response to starvation
Rattus norvegicus, Gene Ontology annotations

Any process that results in a change in state or activity of a cell or an organism (in terms of movement, secretion, enzyme production, gene expression, etc.) as a result of a starvation stimulus, deprivation of nourishment.

Identifier: GO:0042594
Parent terms: is a response to stress; is a response to nutrient levels
Child terms with annotated genes: cellular response to starvation (220); behavioral response to starvation (2); response to metal ion starvation (22); response to amino acid starvation (64)
Aspect: biological process
Evidence codes: IBA biological aspect of ancestor; IDA direct assay; IEA electronic annotation; IEP expression pattern; IMP mutant phenotype; ISO sequence orthology; ISS sequence or structural similarity

Genes annotated directly (55):
- Ulk2 (unc-51 like autophagy activating kinase 2): involved in, IBA; IEA; ISO
- Adss1 (adenylosuccinate synthase 1): involved in, IEP PMID:7387692
- Cps1 (carbamoyl-phosphate synthase 1): involved in, IEP PMID:1979948
- Gnpat (glyceronephosphate O-acyltransferase): involved in, IEP PMID:518562
- Adcyap1 (adenylate cyclase activating polypeptide 1): involved in, IEP PMID:16888191
- Reg3b (regenerating family member 3 beta): involved in, IEP PMID:8238345
- Ugt1a1 (UDP glucuronosyltransferase family 1 member A1): involved in, IEP PMID:9841869
- Cad (carbamoyl-phosphate synthetase 2, aspartate transcarbamylase, and dihydroorotase): involved in, IDA PMID:3311028
- Ppargc1a (PPARG coactivator 1 alpha): involved in, IEP PMID:22117073
- Oxct1 (3-oxoacid CoA transferase 1): involved in, IEP PMID:2985752
- Serpine1 (serpin family E member 1): involved in, IEP PMID:17721610
- Nucb2 (nucleobindin 2): involved in, IEP PMID:22334726
- Hcrt (hypocretin neuropeptide precursor): involved in, IBA
- Ulk3 (unc-51 like kinase 3): involved in, IBA
- Si (sucrase-isomaltase): involved in, IEP PMID:10864000
- Adm (adrenomedullin): involved in, IEP PMID:17335899
- Cbl (Cbl proto-oncogene): involved in, IEP PMID:14525909
- Gip (gastric inhibitory polypeptide): involved in, IEP PMID:7599968; IBA
- Foxo3 (forkhead box O3): involved in, IBA; IEA; ISO
- Gpt2 (glutamic--pyruvic transaminase 2): involved in, IEP PMID:25865565
- Hmgcs2 (3-hydroxy-3-methylglutaryl-CoA synthase 2): involved in, IEP PMID:10357839
- Bnip1 (BCL2 interacting protein 1): involved in, IEP PMID:22639046
- Lrp11 (LDL receptor related protein 11): involved in, IEA; ISO
- Slc18a2 (solute carrier family 18 member A2): involved in, IEP PMID:17536021
- Il1rn (interleukin 1 receptor antagonist): involved in, IEP PMID:22117073
- Pparg (peroxisome proliferator-activated receptor gamma): involved in, IEP PMID:19157823
- Ucn3 (urocortin 3): involved in, IEP PMID:16809443
- Igf1 (insulin-like growth factor 1): involved in, IEP PMID:7524339
- Dhodh (dihydroorotate dehydrogenase): involved in, IEP PMID:6331524
- Sgip1 (SH3GL interacting endocytic adaptor 1): involved in, IEP PMID:15919751
- Cckar (cholecystokinin A receptor): involved in, IMP PMID:12954406
- Ak3 (adenylate kinase 3): involved in, IEP PMID:14656997
- Aqp2 (aquaporin 2): involved in, IEP PMID:15610244
- Gpt (glutamic--pyruvic transaminase): involved in, IEP PMID:25865565
- Acads (acyl-CoA dehydrogenase short chain): involved in, IEP PMID:8226958
- Sstr1 (somatostatin receptor 1): involved in, IEP PMID:7956902
- Pfkfb1 (6-phosphofructo-2-kinase/fructose-2,6-biphosphatase 1): involved in, IEP PMID:9705027
- Pck1 (phosphoenolpyruvate carboxykinase 1): involved in, IBA
- Bdh1 (3-hydroxybutyrate dehydrogenase 1): involved in, IEP PMID:2985752
- Hp (haptoglobin): involved in, IEP PMID:19053136
- Insr (insulin receptor): involved in, IEP PMID:1280238
- Sstr2 (somatostatin receptor 2): involved in, IEP PMID:7956902
- Aldob (aldolase, fructose-bisphosphate B): involved in, IEP PMID:9886486
- Hspa8 (heat shock protein family A (Hsp70) member 8): involved in, IEP PMID:9038169
- Aacs (acetoacetyl-CoA synthetase): involved in, IEP PMID:33671
- Sstr3 (somatostatin receptor 3): involved in, IEP PMID:7956902
- Hmgcl (3-hydroxy-3-methylglutaryl-CoA lyase): involved in, IEP PMID:5667251
- Ulk1 (unc-51 like autophagy activating kinase 1): involved in, IBA; IEA; ISO
- Lct (lactase): involved in, IEP PMID:17190105
- Pdp2 (pyruvate dehydrogenase phosphatase catalytic subunit 2): involved in, IEP PMID:12765946
- Cartpt (CART prepropeptide): involved in, IEP PMID:32049029
- Adsl (adenylosuccinate lyase): involved in, IEP PMID:690130
- Foxk1 (forkhead box K1): involved in, IEA; ISO
- Acat1 (acetyl-CoA acetyltransferase 1): involved in, IEP PMID:2985752
- Sorbs1 (sorbin and SH3 domain containing 1): involved in, IEP PMID:14525909

Genes annotated directly: acts upstream of or within, ISO (7):
- Atg7 (autophagy related 7)
- Mfsd11 (major facilitator superfamily domain containing 11)
- Slc61a1 (solute carrier family 61 member 1)
- Alkal2 (ALK and LTK ligand 2)
- Fabp1 (fatty acid binding protein 1)
- Acadm (acyl-CoA dehydrogenase medium chain)
- Fabp2 (fatty acid binding protein 2)

Genes annotated directly: involved in, ISO (5):
- Yars1 (tyrosyl-tRNA synthetase 1)
- Trim32 (tripartite motif-containing 32)
- Tbc1d5 (TBC1 domain family, member 5)
- Chek2 (checkpoint kinase 2)
- Foxk2 (forkhead box K2)

Genes annotated directly: involved in, ISS; ISO (4):
- Pdk4 (pyruvate dehydrogenase kinase 4)
- Gcgr (glucagon receptor)
- Zfp36 (zinc finger protein 36)
- Ddit3 (DNA-damage inducible transcript 3)

Shown not to apply (1):
- Ucn (urocortin): involved in, ISO

Further genes annotated to more specific terms (221):
Acp5, Akr1c3, Alb, Ambra1, Asns, Atf2, Atf3, Atf4, Atg14, Atg4b, Atg5, Atxn3, Axin1, Bcl2, Becn1, Becn2, Bglap, Bhlha15, Bmpr2, Cadps2, Castor1, Cav1, Cdkn1a, Chka, Clec16a,
Comt, Ctnnb1, Ctsk, Ctsl, Cyp11b2, Dele1, Depdc5, Dlx5, Dnajc15, Dpys, Dsc2, Ehmt2, Eif2a, Eif2ak1, Eif2ak2, Eif2ak3, Eif2ak4, Eif2b1, Eif2s1, Eif4ebp1, Elapor1, Fads1, Fas, Fblim1, Fbxo22,
Flcn, Fnip1, Fos, Foxa3, Foxo1, Fxn, Gabarap, Gabarapl1, Gabarapl2, Galp, Gas2l1, Gas6, Gba1, Gck, Gcn1, Glul, Gpr155, Grin2b, Hamp, Hfe, Higd1a, Hnrnpa1, Hnrnpl, Hrk, Hspa5,
Igf1r, Impact, Inhbb, Itfg2, Jmy, Jun, Kat5, Kics2, Klf10, Kptn, Krt20, Lamp2, Larp1, Lars1, LOC100911229, LOC134479845, LOC134484162, Lrrk2, Map1lc3a, Map1lc3b, Map3k5, Mapk1, Mapk3, Mapk8, Max,
Mcu, Mfsd2a, Micu1, Mios, Mitf, Mtmr3, Mtor, Mybbp1a, Myh13, Myod1, Nfe2l2, Nprl2, Nprl3, Nr1h3, Nuak2, Nupr2, Pak1, Pak2, Pak3, Pak4, Pak5, Pcsk9, Pex2, Pick1, Pik3c2a,
Pik3c2b, Pik3c3, Pik3r4, Plin2, Plin3, Pmaip1, Ppara, Ppm1d, Ppp1r15a, Prkaa1, Prkaa2, Prkag1, Prkag2, Prkag3, Prkcd, Prkch, Prkd1, Psenen, Ripor1, Rnase4, Rnf152, Rnf167, Rpl17, Rpl26, Rps25,
Rptor, Rraga, Rragb, Rragc, Rragd, Rrp8, Runx2, Samtor, Sar1a, Sar1b, Seh1l, Sesn1, Sesn2, Sesn3, Sfrp1, Sh3glb1, Sirt1, Slc2a1, Slc34a1, Slc38a2, Slc38a3, Slc39a4, Slc39a5, Slc3a2, Slc7a5,
Slco2b1, Smok, Smokwl3, Smokwl5, Sp1, Sp7, Sphk1, Srd5a1, Srebf1, Srebf2, Stk11, Stk24, Stk26, Suv39h1, Szt2, Tbc1d7, Tbl2, Tcf7l2, Tfeb, Tnfrsf11a, Tnrc6a, Tp53, Tsc1, Tsc2, Ttc5,
Tulp3, Ucp2, Upp1, Vldlr, Vps41, Wdr24, Wdr45, Wdr45b, Wdr59, Wipi1, Wipi2, Wnt2b, Wnt4, Wnt9b, Wrn, Xbp1, Yme1l1, Ywhag, Ywhaz, Zc3h12a, Zfyve1
